Organism: Schizosaccharomyces pombe
Source: Gene Ontology annotations
Aspect: biological process
Evidence codes: IBA biological aspect of ancestor; IEA electronic annotation

Genes annotated directly (4):
- ade6 (phosphoribosylaminoimidazole carboxylase Ade6): involved in, IBA
- SPOM_SPCC285.04 (transthyretin/hydroxyisourate hydrolase domain-containing protein): involved in, IEA; IBA
- uro1 (uricase): involved in, IEA
- ado1 (adenosine kinase): involved in, IBA

Further genes annotated to more specific terms (11):
gud1, hpt1, ade1, SPOM_SPBC1683.02, ade7, ade4, xan1, dal1, dea2, apt1, ade5

GO term: purine nucleobase metabolic process
The chemical reactions and pathways involving purine nucleobases, one of the two classes of nitrogen-containing ring compounds found in DNA and RNA, which include adenine and guanine.
Identifier: GO:0006144
Synonyms: purine base metabolic process; purine base metabolism
Parent terms: is a nucleobase metabolic process; is a purine-containing compound metabolic process
Child terms with annotated genes: purine nucleobase catabolic process (6); purine nucleobase biosynthetic process (8); adenine metabolic process (7); guanine metabolic process (1); hypoxanthine metabolic process (3); xanthine metabolic process (1)
